Decreased Marginal Zone B Cell Number MP:0008182
Mus musculus, Enrichr library MGI Mammalian Phenotype Level 4 2024

Set type: genes associated with a phenotype
Resource: http://www.informatics.jax.org/

Genes (49):
Ackr3, Apoe, Arhgef1, Arid3a, Bach2, Bcl10, Blnk, Cd22, Cd79a, Cdh17, Cog6, Dock10, Dock11, Dock2, Dock8, Dtx1, Fas, Git2, Hax1, Ighm, Ikzf3, Lrrc8a, Lyn, Maml1, Map3k14,
Mtor, Nedd9, Nfkb1, Nfkb2, Nfkbia, Notch2, Npy1r, Parp14, Pik3cd, Pnp, Ptpn2, Rela, Rras2, Sash3, Sfn, Sppl2a, St6gal1, Stk4, Syk, Tlr7, Tlr8, Tnfsf13b, Unc93b1, Was
